# regulation of mitochondrial depolarization

Organism: Homo sapiens
Source: Harmonizome dataset GO Biological Process Annotations 2023
Set type: biological process
Association: gene-biological process associations from curated gene annotations
Measurement: association by literature curation

Any process that modulates the frequency, rate or extent of the change in the membrane potential of the mitochondria from negative to positive. (Gene Ontology, GO_0051900)

Genes (11):
- ABCD1 (ATP binding cassette subfamily D member 1)
- BCL2 (BCL2 apoptosis regulator)
- DCN (decorin)
- FZD9 (frizzled class receptor 9)
- IFI6 (interferon alpha inducible protein 6)
- KDR (kinase insert domain receptor)
- LRRK2 (leucine rich repeat kinase 2)
- MLLT11 (MLLT11 transcription factor 7 cofactor)
- MYOC (myocilin)
- RACK1 (receptor for activated C kinase 1)
- SRC (SRC proto-oncogene, non-receptor tyrosine kinase)

Link: http://amigo.geneontology.org/amigo/term/GO_0051900
